Organism: Mus musculus
Source: Gene Ontology annotations
Aspect: biological process
Evidence codes: IMP mutant phenotype; NAS non-traceable author statement

Genes annotated directly (4):
- Scnn1a (sodium channel, nonvoltage-gated 1 alpha): involved in, NAS PMID:22983350
- Scnn1b (sodium channel, nonvoltage-gated 1 beta): involved in, NAS PMID:22983350
- Scnn1g (sodium channel, nonvoltage-gated 1 gamma): involved in, NAS PMID:22983350
- Tmc4 (transmembrane channel-like gene family 4): involved in, IMP PMID:34429071

Complexes and other annotated entities (1):
- Amiloride-sensitive sodium channel complex, alpha-beta-gamma: involved in, NAS PMID:22983350

GO term: sensory perception of salty taste
The series of events required to receive a salty taste stimulus, convert it to a molecular signal, and recognize and characterize the signal. This is a neurological process.
Identifier: GO:0050914
Synonyms: salty taste perception
Parent terms: is a sensory perception of taste
